negative regulation of T-helper 17 cell lineage commitment
Rattus norvegicus, Gene Ontology annotations

Any process that stops, prevents or reduces the frequency, rate or extent of T-helper 17 cell lineage commitment.

Identifier: GO:2000329
Synonyms: negative regulation of T-helper 17 cell fate commitment; negative regulation of Th17 cell lineage commitment; negative regulation of Th17 fate commitment
Parent terms: is a negative regulation of cell fate commitment; is a negative regulation of T-helper 17 cell differentiation; is a regulation of T-helper 17 cell lineage commitment
Regulates: negatively regulates T-helper 17 cell lineage commitment
Aspect: biological process
Evidence codes: IEA electronic annotation; ISO sequence orthology

Genes annotated directly (2):
- Loxl3 (lysyl oxidase-like 3): involved in, IEA; ISO
- Tbx21 (T-box transcription factor 21): involved in, IEA; ISO

Genes annotated directly: involved in, ISO (5):
- Stat5a (signal transducer and activator of transcription 5A)
- Cd69 (Cd69 molecule)
- Jak3 (Janus kinase 3)
- Tnfsf18 (TNF superfamily member 18)
- Lgals1 (galectin 1)
